# Valdecoxib Action Pathway

Organism: Rattus norvegicus
Source: SMPDB, Enrichment Map gene sets
Note: members projected from human orthologs

Genes (25):
Akr1c3, Alox12, Alox12b, Alox15, Alox15b, Alox5, Cbr1, Cyp2b2, Cyp2e1, Cyp2j4, Cyp2u1, Cyp4f17, Cyp4f18, Cyp4f4, Ephx2, Gpx1, Lta4h, Ltc4s, Prxl2b, Ptgds, Ptges, Ptgis, Ptgs1, Ptgs2, Tbxas1

Identifier: SMP0000116
